regulation of cell growth
Candida albicans SC5314, Gene Ontology annotations

Any process that modulates the frequency, rate, extent or direction of cell growth.

Identifier: GO:0001558
Parent terms: is a regulation of growth; is a regulation of cellular component organization
Regulates: regulates cell growth
Child terms with annotated genes: positive regulation of cell growth (17); negative regulation of cell growth (7); regulation of unidimensional cell growth (3); regulation of direction of cell growth (2); regulation of pseudohyphal growth (20)
Aspect: biological process
Evidence codes: IGI genetic interaction; IMP mutant phenotype

Genes annotated directly (3):
- CDC42 (Rho family GTPase): acts upstream of or within, IMP PMID:12455975
- CST20 (mitogen-activated protein kinase kinase kinase kinase): acts upstream of or within, IGI with CGD:CAL0006454 PMID:12455975
- GIN4 (protein kinase): acts upstream of or within, IMP PMID:17765684

Further genes annotated to more specific terms (27):
- ASH1 (DNA-binding transcription repressor)
- CAALFM_C600260WA (ubiquitin-conjugating protein)
- CAALFM_C703480WA (Arf family guanine nucleotide exchange factor)
- CDC24 (Rho family guanine nucleotide exchange factor)
- CDC5 (polo kinase)
- CGR1 (Cgr1p)
- CPH1 (homeodomain family transcription factor)
- CPH2 (Cph2p)
- EFG1 (KilA-N domain-containing central transcriptional regulator EFG1)
- FKH2 (forkhead family transcription factor)
- GLE1 (nucleoporin)
- HAT1 (histone acetyltransferase catalytic subunit)
- HAT2 (Hat2p)
- HMO1 (Hmo1p)
- HSL1 (protein kinase)
- HST7 (mitogen-activated protein kinase kinase)
- KIN2 (serine/threonine protein kinase)
- KOG1 (ubiquitin-binding TORC1 subunit)
- MAC1 (Mac1p)
- MCM1 (transcription factor)
- RAP1 (DNA-binding transcription factor)
- SNF5 (Snf5p)
- STP1 (Stp1p)
- SWI1 (Swi1p)
- TEC1 (transcription factor TEC1)
- VIP1
- WOR1 (transcription factor WOR1)
